# regulation of AV node cell action potential

Organism: Canis lupus familiaris
Source: Gene Ontology annotations
Aspect: biological process
Evidence codes: IEA electronic annotation

Any process that modulates the frequency, rate or extent of action potential creation, propagation or termination in an atrioventricular node myocyte. This typically occurs via modulation of the activity or expression of voltage-gated ion channels.

Genes annotated directly (2):
- GJA5 (gap junction protein alpha 5): involved in, IEA
- RYR2 (ryanodine receptor 2): involved in, IEA

Identifier: GO:0098904
Synonyms: regulation of atrioventricular node cardiac muscle cell action potential; regulation of AV node cardiac muscle cell action potential
Parent terms: is a regulation of cell communication; is a regulation of cardiac muscle cell action potential
Regulates: regulates AV node cell action potential
